# NR1D1 (nuclear receptor subfamily 1 group D member 1)

Organism: Homo sapiens
Source: ChEA3 tissue library, heart
Content: genes co-expressed with the factor in samples of this tissue

Co-expressed genes (300):
WDR45, ARL8A, PIGT, NFE2L1, PNPLA2, TEF, MAFK, BSG, LRRN4CL, TICAM1, GSK3A, MSRA, AIFM2, VAMP2, CTSD, SLC25A28, TBC1D17, BCL2L2, CYSTM1, SLC8B1, ASB1, COPS7A, ICAM3, PPP1R15A, TMEM127,
INPP5K, FAM50B, SYNPO, ABCG1, TMEM109, CUEDC1, PHF1, SPRYD3, CAPNS1, NR1H2, ZNF213, MAP1LC3B, SMIM29, NINJ1, BCL7B, HAX1, BABAM2, UBAP1, CD55, TAPBPL, ARMH3, CIART, FBXW4, BCS1L, URGCP,
RELA, TMEM205, C11orf68, LYRM9, PARP3, RAB7A, TNFSF13, C6orf136, GNA11, LYNX1, TMEM9B, DNAJC30, SIRT2, NGF, CTF1, RSAD1, ARHGAP27, KCNQ4, CDC37, ARAF, EFHD1, MAP3K14, TMBIM1, MEF2D, ADPRH,
FAM234A, MYPOP, GPER1, MAPK3, NAXD, DAZAP2, MAP2K5, SLC12A4, BLCAP, BBS5, LGALS3BP, HSPB8, GHDC, ECHS1, EIF4EBP3, CNNM4, CRAT, MRPL24, TMEM120A, TNFSF12, SOX10, HLA-DMA, GDI1, PPP1R13L, FAM174A,
HLA-E, EMD, CRYL1, SYVN1, ITGB7, CPLX1, WFS1, SLC67A1, CLIP4, ACOT8, INPP1, LSM10, A4GALT, AGPAT2, SPSB1, SGCA, UBE2B, PPP1R11, MPV17, HHATL, WRAP73, CHCHD4, TERF2IP, HCCS, SYPL1,
DUSP22, WBP2, CLPTM1, PRKACA, CD151, LCAT, CDK18, ZER1, SPATA2, NR0B2, MFGE8, DNPEP, SERPINB6, ABTB1, SLC35A4, DENND4B, ZNF865, MARCHF2, IRF1, MLX, MT2A, LRPAP1, PEBP1, AMIGO1, CCL4,
ZHX2, FAM219A, FBXO31, SLC12A7, EMC6, TMEM143, DHX58, PCOLCE2, CA5BP1, SUSD6, NCEH1, ASB10, HLA-DPA1, MAP2K3, CBX7, ITPRIP, NDUFC1, SLC6A8, ANXA7, VSIR, NFS1, TAFAZZIN, DRC4, RABGGTA, MAF1,
DYNLL2, IKBKG, IGSF8, IGHMBP2, SLC43A3, NATD1, PPP1R12C, ANXA11, CES2, TBC1D25, DBNDD2, PARL, MRPL38, DDIT3, PORCN, SLC25A11, SRPRA, ECH1, TREX1, MRPL54, POU6F1, DLST, TOLLIP, CD74, HSF4,
GPRC5B, ATP6V1D, UBE2D4, MAP2K7, APOL2, SLC27A1, NDUFS8, COX6A2, RASSF1, HMGCL, DNASE1L1, USE1, PILRA, PARP10, IDH3G, CMC4, RILP, KLF10, ACSS2, PEX5, FXN, CD7, PIM3, PPP2CB, PPARD,
HPCAL1, DCTN3, MGLL, CYTH1, GRPEL1, SIRT3, EIF1B, SH3RF2, METTL25B, IQSEC2, MDH2, TMIE, HINT2, DYNLRB1, MRM1, NRROS, LDHD, CPT1A, PACSIN3, NHERF2, CTSA, EEFSEC, NDUFB10, ZNF784, FOXO4,
CYB5R1, SURF1, CYTH3, TPRA1, MEPCE, USF2, NMRK2, TOMM40L, KLF4, ILRUN, SLC61A1, EPAS1, CHMP3, CCDC28A, KLHL21, RIPK3, RRS1, ZFYVE28, PLPP1, CARD19, NEIL2, ZDHHC14, MYO1C, STOML1, ELL,
ISCA1, SLC25A19, ANKH, SBDS, MAP3K10, IPO13, NUCB1, RRAGA, RILPL1, TEX261, RIN3, TXNDC11, DNAJB6, BORCS7, RHOG, SCN1B, DTNBP1, POLR3GL, SPTBN4, ADAMTSL5, IRF9, CDC42EP2, KDSR, THAP4, TPCN1
